mandelonitrile lyase activity
Arabidopsis thaliana, Gene Ontology annotations

Catalysis of the reaction: mandelonitrile = cyanide + benzaldehyde.

Identifier: GO:0046593
Parent terms: is a aldehyde-lyase activity
Aspect: molecular function
Evidence codes: IDA direct assay; IEA electronic annotation; ISS sequence or structural similarity

Genes annotated directly (3):
- AT1G73050 (Glucose-methanol-choline (GMC) oxidoreductase family protein): enables, IEA
- HTH (Glucose-methanol-choline (GMC) oxidoreductase family protein): enables, ISS PMID:12904212
- MES5 (methyl esterase 5): enables, IDA PMID:21439333; IEA
